# VSX1 (visual system homeobox 1)

Organism: Homo sapiens
Source: ChEA3 tissue library, heart
Content: genes co-expressed with the factor in samples of this tissue

Co-expressed genes (300):
SLC25A30, SH3D19, CLEC4F, SUCLG2, DDO, MPC1, ACADSB, AUH, PDP1, BBS2, NAP1L2, AQP7, ABHD10, TYRP1, PALMD, FBXO40, CSGALNACT1, UBE2D1, SMCO1, EXOG, MYZAP, TPCN1, IGIP, FBXO3, GOT2,
CCSER2, NDUFS1, TCAIM, SORBS1, EIF4E3, RMDN1, TMEM273, ERICH4, PTCD2, GSAP, CRYM, HSDL2, LMOD2, LYRM7, USP32P1, DLD, MMUT, SH3RF2, ACSL1, LRRC2, TATDN2P3, NDUFA9, MCCC2, ANGPTL1, GABRE,
PACRG, MYOZ2, CUL4A, HHATL, ASB10, NFS1, ZNF25, PCBD2, LMOD3, PHYH, EZH1, TAPBPL, CLIC5, LMBRD1, UBE2D4, HIBADH, MDFIC, ASB8, RNLS, CFL2, CASP16P, ALDH1L1, PPM1K, CLCN3P1, CYP4V2,
BCO2, CD36, SDHD, AK3, PTGR2, TRAK2, USP13, RP11-588F10.1, ADHFE1, SDHB, KLHL38, AIG1, ATPAF1, KLHL7, NDUFA10, MYL12A, NIBAN1, MRO, PLCL1, TMEM67, KIFBP, SLC6A1, ATG14, GAB3, GPD1L,
ABLIM3, MYOM2, KPNA4, OXCT1, LRRC39, PFKFB2, SGCG, AR, NPY6RP, SLC2A11, ADI1, RP11-56B16.2, CHIC1, TRMT13, CYP2J2, ACSS1, TECRL, ANKRD29, NDUFAF6, ENAM, NNT, PXDNL, PTGR3, SLAIN2, TIMM21,
RCOR3, ASAH1, METAP1D, ACAT1, VWC2, GOLGA4, RD3L, SLED1, ABCD2, SYNPO2L, ARMH3, ETFRF1, APPL1, TBC1D8, YAF2, THRB, ISCA1, NIPSNAP2, LONRF2, EPM2A, ASB18, OSBPL1A, SCN4B, KLRF1, CLEC14A,
SLC2A12, AKAP1, SCN2B, H1-9P, NR3C2, TMEM143, SDHA, GPRC5B, ACADM, BIVM, TRIM54, DPY19L2P1, CDK18, ECHDC2, PPP1R1C, ABLIM1, LIAS, CHMP3, HSF4, CTSO, SESN1, KLHL34, PDE1C, SLC41A1, MAP4,
POLR2M, KIF16B, PTER, TRAK1, NEXN, PIGP, TMEM182, CMBL, CAV2, RTN4IP1, COQ6, ME3, FITM2, CKMT2, MICU2, DPY19L2, CHCHD3, CD58, AKAP19, TNS1, SLC46A3, TUBA8, NDUFA5, PTGER4, OR51E1,
AMIGO1, OPA1, ART3, RETREG1, PCMTD2, CMC4, ABCA5, MRPL1, IFI44, VDAC1, MAPT, HSPB6, KPNA3, PRKAA2, DPP8, MFN2, LYRM2, HARS2, BABAM2, CTF1, MBP, CHPT1, STEAP2, LDHD, MAOB,
C10orf71, PCYT1A, PPARG, EBF2, ZNF106, MOCS2, RP11-386M24.4, ZNF41, FASTKD2, CCDC91, ECI2, PABIR1, AC145212.2, BTN3A3, SLC16A7, CD34, OR2S1P, REEP5, STRADB, PATJ, APOOL, PTPN20, CAV1, FBXO32, SGCA,
SYPL1, RGN, TMBIM4, CPLX1, CLCN4, PKIA, SPARCL1, PLPP3, MAOA, ECM2, TMLHE, RASSF9, KANK1, LDB3, SLC25A46, GOLGA8J, RTP4, SLC68A2P, HADHB, GPR137B, ATP6V1D, AC008746.5, RP3-395C13.1, RP11-597D13.7, KLHL31,
PLA2G4C, NFE2L1, TSPAN12, DUSP3, UBE2QL1, ZMYM6, RPL39P40, NDUFB5, PEBP4, PNPLA7, SLC7A6, GRM1, ASB15, COX15, PIK3R1, GHITM, AZGP1, ACAD8, PMP22, WI2-1896O14.1, FAM120A, PCOLCE2, CRYAB, FAXDC2, SLC26A9
